Cell type: T cell, Lymphoid tissue, Gastric Cancer
Species: Homo sapiens
Database: CellMarker 2.0
Cell Ontology: CL:0000084
Papers: Distinct mutational profile and immune microenvironment in microsatellite-unstable and POLE-mutated tumors. Journal for immunotherapy of cancer 2021 (PMID 34607897)
Tissue: Lymphoid tissue
Condition: Gastric Cancer

Marker genes (3):
- CD3D (CD3 delta subunit of T-cell receptor complex): review (PMID 34607897)
- CD4 (CD4 molecule): review (PMID 34607897)
- CD8A (CD8 subunit alpha): review (PMID 34607897)
